Organism: Homo sapiens
Source: Rat Genome Database disease ontology annotations
Evidence codes: IAGP association of genotype and phenotype

Genes annotated directly (1):
- SASH3 (SAM and SH3 domain containing 3): IAGP from ClinVar; IAGP from OMIM; IAGP from ClinVar PMID:25741868

Disease: immunodeficiency 102
A T cell and NK cell immunodeficiency that is characterized by the onset of recurrent sinopulmonary, mucosal, and other infections in early childhood, usually accompanied by refractory autoimmune cytopenias and that has material basis in hemizygous mutation in the SASH3 gene on chromosome Xq26.
Identifier: DOID:0061072
Synonyms: IMD102
Parent terms: is a X-linked recessive disease; is a T cell and NK cell immunodeficiency
